# cytoplasmic translation (GO:0002181)

Organism: Danio rerio
Source: FishEnrichr library GO Biological Process 2018
Set type: genes annotated to a Gene Ontology biological process

Genes (32):
- eif3m (eukaryotic translation initiation factor 3, subunit M)
- eif4ba (eukaryotic translation initiation factor 4Ba)
- eif4bb (eukaryotic translation initiation factor 4Bb)
- eif4h (eukaryotic translation initiation factor 4h)
- etf1a (eukaryotic translation termination factor 1a)
- etf1b (eukaryotic translation termination factor 1b)
- ftsj1 (FtsJ RNA 2'-O-methyltransferase 1)
- gspt1 (G1 to S phase transition 1)
- gspt1l (G1 to S phase transition 1, like)
- hspa14 (heat shock protein family A (Hsp70) member 14)
- mrpl2 (mitochondrial ribosomal protein L2)
- rpl15 (ribosomal protein L15)
- rpl17 (ribosomal protein L17)
- rpl22 (ribosomal protein L22)
- rpl22l1 (ribosomal protein L22-like 1)
- rpl26 (ribosomal protein L26)
- rpl29 (ribosomal protein L29)
- rpl31 (ribosomal protein L31)
- rpl35a (ribosomal protein L35a)
- rpl36 (ribosomal protein L36)
- rpl6 (ribosomal protein L6)
- rpl7 (ribosomal protein L7)
- rpl7l1 (ribosomal protein L7-like 1)
- rpl8 (ribosomal protein L8)
- rpl9 (ribosomal protein L9)
- rplp0 (ribosomal protein, large, P0)
- rplp1 (ribosomal protein lateral stalk subunit P1)
- rps21 (ribosomal protein S21)
- rps28 (ribosomal protein S28)
- rwdd1 (RWD domain containing 1)
- tma7 (translation machinery associated 7 homolog)
- zc3h15 (zinc finger CCCH-type containing 15)
